Organism: Homo sapiens
Source: Enrichr library Virus-Host PPI P-HIPSTer 2020
Set type: human proteins that interact, or are predicted to interact, with a virus or viral protein
Resource: http://phipster.org/

Genes (55):
SPG7 TANC2 POTEH NFKB1 STAT1 UBC STAT3 ANKRD20A4P POTEC TERF2 YWHAE FN1 PSMC4 GRB2 ANK3 AFG2B ASB5 YWHAQ NOTCH4 PSMC2 KATNAL2 ANKRD19P SFN VCP POTEG
ASB3 NOTCH3 TAP2 POTEB2 FANK1 YWHAB ANKEF1 TRPA1 POTEM POTED SRC PPP1R12B ASB4 ATAD3A TK1 ANK1 OSBPL1A ILK YWHAH FIGNL1 TERF1 ANK2 YWHAG KATNAL1 ESPN
ATM PSMC1 CDKN2A RIPK4 YWHAZ

Gene set: Enterovirus C109 2C
